# MIR169 1

Organism: Arabidopsis thaliana
Source: miEAA, miRBase Family precursor

microRNAs (7):
ath-MIR169h, ath-MIR169i, ath-MIR169j, ath-MIR169k, ath-MIR169l, ath-MIR169m, ath-MIR169n
